# death-inducing signaling complex

Organism: Sus scrofa
Source: Gene Ontology annotations
Aspect: cellular component
Evidence codes: IBA biological aspect of ancestor; IEA electronic annotation

A protein complex formed by the association of signaling proteins with a death receptor upon ligand binding. The complex includes procaspases and death domain-containing proteins in addition to the ligand-bound receptor, and may control the activation of caspases 8 and 10.

Genes annotated directly (4):
- CASP3 (caspase 3): part of, IBA
- CFLAR (CASP8 and FADD like apoptosis regulator): part of, IEA
- FAS (Fas cell surface death receptor): part of, IEA
- RIPK1 (receptor interacting serine/threonine kinase 1): part of, IEA

Further genes annotated to more specific terms (1):
- CASP10 (caspase 10)

Identifier: GO:0031264
Synonyms: death receptor-induced signaling complex; death receptor-induced signalling complex; death-inducing signalling complex; DISC; DISC protein complex
Parent terms: is a plasma membrane protein complex
Child terms with annotated genes: CD95 death-inducing signaling complex (2)
